# intra-S DNA damage checkpoint (GO:0031573)

Organism: Danio rerio
Source: FishEnrichr library GO Biological Process 2018
Set type: genes annotated to a Gene Ontology biological process

Genes (10):
eme2, mus81, msh2, rad9b, eme1, hus1, tipin, id2a, mre11a, rad9a
